Gene list: MP_DECREASED_CREATINE_LEVEL
Species: Mus musculus
Database: MSigDB 2026.2.Mm, Mammalian Phenotype Ontology
Description: reduction in the amount of the amino acid that is found in muscle tissue of vertebrates as phosphocreatine and supplies energy for muscle contraction when metabolized
Exact source: MP:0010062

Members (5):
- Atp7a (ATPase, copper transporting, alpha polypeptide)
- Gamt (guanidinoacetate methyltransferase)
- Gatm (glycine amidinotransferase (L-arginine:glycine amidinotransferase))
- Slc4a11 (solute carrier family 4, sodium bicarbonate transporter-like, member 11)
- Slc6a8 (solute carrier family 6 (neurotransmitter transporter, creatine), member 8)
